GW643971X
Homo sapiens, DSigDB

Evidence: kinase inhibitor profiling, GSK panel

Targets (1):
- ABL1 (ABL proto-oncogene 1, non-receptor tyrosine kinase): 10.83% of control activity at 1uM; 9.16% of control activity at 1uM; 7.82% of control activity at 1uM; 9.99% of control activity at 1uM
